Organism: Homo sapiens
Source: Harmonizome dataset Pathway Commons Protein-Protein Interactions
Set type: interacting protein
Association: protein-protein associations from low-throughput or high-throughput protein-protein interaction data
Measurement: association by data aggregation

Genes (153):
ARID4B ATM GATAD2B CTBP1 SET NELFE VBP1 UBC ARHGEF10 SUDS3 ZMYND8 RREB1 RCOR1 MTA2 GPN3 BCL11B PHLPP2 ZBTB1 PPIB ZNF639 DNTTIP1 ZNF687 WDR5 WDR70 TCOF1
ACADM HMG20B RCOR2 SINHCAF RBBP7 MIER2 RCOR3 ZNF609 BEND3 CRTAP BOP1 TRERF1 DKC1 IWS1 PHF21A ELAVL1 BRMS1 KDM5A KPNA4 EMSY C11orf58 MYCBP2 NHP2 SAP30L PHF12
CTNND1 STK11 GPN1 SIN3A TARBP1 AHCYL1 BCL11A KPNA3 TP53 ZMYM3 HDAC1 PABIR2 ZNF592 P3H1 RB1 AHCYL2 TNRC18 WDR20 BBX PPP1R9B ZBTB33 KDM4A ADNP MIER3 YLPM1
MTA3 CHD4 SUPT6H CDK2AP1 SHQ1 STAT6 TRMT11 PWWP2A MIDEAS RBBP4 USP12 WRN EHMT2 NRF1 KPNA1 CSNK2A1 EIF3A USP1 KPNA6 PSME3 NAF1 CDYL UBR5 BRMS1L ARID5B
CREBBP RERE TBL1XR1 ADH5 ZNF217 IKZF2 SAP30 CHD3 PFDN2 WDR48 ING1 SUMO2 TRMT61A POLR2I EIF3H ZNF521 GATAD2A IKZF1 ZNF512B POLR2G ARID4A PFDN5 HDIP1 PPP1R9A IDH2
SAP130 MIER1 DMWD PFDN6 ZNF516 ZMYM2 HMG20A MBD3 PHLPP1 ZNF827 AP3M1 KDM1A BCR GATAD1 CUL4B ING2 SUMO1 RAD51AP1 HDAC2 NOTCH1 SIN3B CSNK2B NOP10 ESD MTA1
GSE1 CSNK2A2 MBD2

Gene set: ZBTB2
zinc finger and BTB domain containing 2.  (NCBI Entrez Gene Database, 57621)
Link: http://www.ncbi.nlm.nih.gov/gene/57621
